Organism: Mus musculus
Source: Rat Genome Database disease ontology annotations
Evidence codes: IAGP association of genotype and phenotype; ISO sequence orthology

Genes annotated directly (7):
- Zic3 (zinc finger protein of the cerebellum 3): IAGP from MouseDO
- Pax1 (paired box 1): ISO from ClinVar
- Zyg11b (zyg-ll family member B, cell cycle regulator): ISO from ClinVar PMID:25741868
- Foxi3 (forkhead box I3): IAGP from MouseDO; ISO from ClinVar PMID:28492532
- Frk (fyn-related kinase): ISO from ClinVar
- Chaf1a (chromatin assembly factor 1, subunit A): ISO from ClinVar PMID:25741868
- Sf3b2 (splicing factor 3b, subunit 2): ISO from CTD; ISO from OMIM; ISO from ClinVar PMID:25741868

Disease: Goldenhar syndrome
A syndrome that is characterized by incomplete development of the ear, nose, soft palate, lip, and mandible. It is associated with anomalous development of the first branchial arch and second branchial arch.
Identifier: DOID:2907
Synonyms: CFM1; Craniofacial Microsomia; craniofacial microsomia 1; craniofacial microsomias; Facioauriculovertebral Dysplasia; facioauriculovertebral dysplasias
Parent terms: is a syndrome; is a Mandibulofacial Dysostosis
